# respiratory growth: decreased rate (ethanol)

Organism: Saccharomyces cerevisiae S288C
Source: Saccharomyces Genome Database phenotype annotations

Genes whose perturbation gives this phenotype (5):
- TRA1 (histone acetyltransferase TRA1): dominant negative, classical genetics, nonfermentable carbon source PMID:20635087
- VAS1 (valine--tRNA ligase): reduction of function, classical genetics, without valine PMID:24827421
- NDE1 (NADH-ubiquinone reductase (H(+)-translocating) NDE1): null, classical genetics, minimal medium, Growth rate was also reduced, though not as dramatically, when tested on rich medium with either eth PMID:9696750
- ADA2 (chromatin-binding transcription regulator ADA2): null, classical genetics, nonfermentable carbon source PMID:20635087
- SPT7 (SAGA histone acetyltransferase complex subunit SPT7): null, classical genetics, nonfermentable carbon source PMID:20635087

Parent terms: is a respiratory growth: decreased rate
